# abnormal cartilage element morphology

Organism: Xenopus laevis
Source: Xenbase phenotype annotations

Any unspecified morphological anomaly of the cartilage element, such as, for example, abnormal shape or colour.

Genes whose perturbation gives this phenotype (4):
- atp6v0c.L (ATPase, H+ transporting, lysosomal 16kDa, V0 subunit c L homeolog): mRNA injection PMID:21761475
- atp6v0c.S (ATPase, H+ transporting, lysosomal 16kDa, V0 subunit c S homeolog): mRNA injection PMID:21761475
- bmpr1b.L (bone morphogenetic protein receptor type 1B L homeolog): morpholino injection PMID:26780949
- bmpr1b.S (bone morphogenetic protein receptor type 1B S homeolog): morpholino injection PMID:26780949

Identifier: XPO:0101679
Synonyms: abnormal morphology of cartilage element
